Organism: Homo sapiens
Source: Rat Genome Database disease ontology annotations
Evidence codes: IAGP association of genotype and phenotype

Genes annotated directly (1):
- WDR4 (WDR4 tRNA N7-guanosine methyltransferase non-catalytic subunit): IAGP from ClinVar; IAGP from OMIM; IAGP from ClinVar PMID:25741868; 1 more

Disease: Galloway-Mowat syndrome 6
A Galloway-Mowat syndrome that has material basis in homozygous or compound heterozygous mutation in the WDR4 gene on chromosome 21q22.
Identifier: DOID:0061289
Synonyms: GAMOS6
Parent terms: is a autosomal recessive disease; is a Galloway-Mowat syndrome
